Organism: Homo sapiens
Source: Harmonizome dataset CTD Gene-Disease Associations
Set type: disease
Association: gene-disease associations by manual literature curation
Measurement: association by literature curation

Genes (116):
VEGFA, AVP, NOS3, TNF, NOS2, CASP3, ALB, IL1B, IL6, MAPK3, MAPK1, CAT, AGT, IL10, FAS, ABCB1, IFNG, MPO, BAX, MMP9, TGFB1, NPPA, BCL2, PTGS2, TP53,
HMOX1, AKT1, FOS, IL4, MMP2, SOD1, ACTA2, EDN1, CYP3A4, IGF1, CCL2, DDIT3, EGFR, RELA, IGFBP3, ADRB2, SOD2, SLC3A2, MYC, BCL2L1, ABCC2, FGF1, BNIP3, SLC22A4, ICAM1,
GSTM1, DUSP1, CASP9, GCLC, MGST1, PTGS1, COL3A1, PRL, PCK1, PPARA, ATF3, FN1, UGT1A1, CD14, INS, GPX1, ABCC1, RPS6KB1, CCND1, LEP, ABCC4, ITIH4, SLC22A1, GSTP1, SERINC3,
INHBA, CYP1A2, RAMP2, ABCC3, TLR4, GJA1, XDH, FASLG, NFE2L2, APP, SERPINE1, ALDH1A1, IL1A, PLA2G4A, IL2, KRT18, HPRT1, RNASE4, ACACB, GCLM, IL1RN, CSF2, ABCB11, F3, HGF,
SST, EZH1, CYP1B1, CPT1A, GPT, UBC, ABCC6, HERPUD1, UCP1, ALDH2, CYP1A1, REN, MT1A, PRKAA1, CDKN1A, MYH7

Gene list: Hypertension, Portal
Link: http://ctdbase.org/detail.go?type=disease&acc=MESH:D006975
